Organism: Homo sapiens
Source: Harmonizome dataset GEO Signatures of Differentially Expressed Genes for Diseases
Set type: disease perturbation
Association: gene-disease associations by differential expression of gene following disease perturbation
Measurement: gene expression by microarray

Increased expression (300):
ZNF280D, TXLNA, CAP1, SF3B3, H1-0, HNRNPU, PTRH2, NCAPH2, SLC44A2, NOP56, ZNF445, MCM3, RNF169, SNU13, PCNP, EGLN3, PABPC4, NAA15, YY1, SPIN1, PSPH, RTRAF, NCF1, CLK2, BNIP3,
DDX3X, RIPK3, IDH3G, SLCO4A1, DNAJC9, PLXNB3, ABCG2, PRKG1, PDCD4, LARP4B, POLR1D, RBPJ, RGS1, ERO1A, NUDT4, ATAD3A, SFSWAP, ALG10, DDX46, BTF3L4, HSPD1, CCT2, ASNS, AMPD2, MTMR9,
ODF2, RCOR2, SAP18, CUEDC1, HSPE1, SF3A3, RARS1, PABPN1, FBXO5, PSTPIP2, C1GALT1, SREBF1, MAP4K1, EIF4ENIF1, RBCK1, CABLES2, TRIB3, SLC6A9, CYB5R1, FBL, RCC2, CSNK2A2, NOL8, RIOX1, MED22,
SEC14L2, SRSF6, PHGDH, RESF1, CBX1, SLC25A46, PPP5C, MED12L, EIF3G, BAZ1A, RPS12, EIF5, CRACDL, UBAP2, TOMM34, RHOQ, RAP1GAP2, C1orf174, CRLF3, ZRANB1, MDGA1, PPP4C, RWDD4, NAA50, GPC4,
HNRNPA0, CAMK2G, GATA2, PIM2, AKR1B1, SSRP1, EBI3, MEGF10, MED16, HIGD2A, GSK3A, APEX1, KBTBD2, FGD3, KDSR, GTPBP10, SARS1, RASGRF2, CDK1, POLR2B, SNRPB, SUB1, TSLIG3B, MFNG, RNF145,
RPL7L1, GALK2, FSAF1, NAP1L1, AMOTL2, ATM, TSSC4, CARD19, SURF1, PLK4, ZNF280C, ARHGEF2, RNF4, HBEGF, RP9, SMC5, SMYD2, WTAP, TTC13, UBAC1, FAM111A, UBE2C, HECTD1, GUCY1A1, PLOD2,
NOAZFP, ORC6, YTHDF1, PENK, NDUFV1, ADIPOR2, TSPAN3, TRIM35, ARHGAP9, AHCYL1, FAT1, RBBP4, GPATCH8, CNOT8, PYCR1, NTAQ1, RRP1B, TENT4A, CAND1, MTRES1, ALKBH4, HOMER2, CHAC1, ABCA1, PBX1,
RPL27, LEPROTL1, NINJ1, LARP1, TSPAN4, POLD4, CYB5B, BRK1, DUSP11, METAP2, CNOT6L, NDUFS7, CAPRIN1, TFDP1, H2AJ, TMEM9, NUFIP1, ALDH18A1, ASF1B, TCOF1, EIF3A, STAT5A, SLC25A11, BEND3, CHCHD1,
PHLDA3, MYO10, RBBP7, CMC4, VMA12, PARK7, DNAJA4, THRAP3, RPS9, THG1L, ECPAS, PRPF8, SLC18A2, ALAD, FARSB, NUDT16L1, NDUFB11, UBA2, PTPMT1, SLCO2B1, XTBD1, PDAP1, JAG2, EEF1E1, RAB2B,
SRSF11, KTI12, BOD1L1, DMAP1, PHB2, MAGOHB, ALS2CL, TCF12, LRPPRC, ATP8A1, ISOC1, ANGPT1, PGAM5, GPSM3, TARDBP, PPM1J, KCMF1, SRP14, HIRIP3, SFR1, YDJC, DNAJC4, RPL15, INTS5, GNG10,
MSH6, CTBP2, NCBP3, COMMD4, ABHD14A, MRPS33, RPL14, SLC38A1, PTP4A3, NR4A2, ADSS2, GFER, ATP11B, PKNOX1, PAK1IP1, CTR9, CLN6, BMP2K, STARD4, NARS1, ICA1, NEK9, RFTN1, IGF1R, PUS7,
EMILIN2, PPM1B, DEPDC1B, SERBP1, MRPL58, ZNF655, TRIM11, ARMCX2, TTC4, PPFIA1, TAP2, OSBPL1A, CDCA4, ASF1A, BRIX1, NIP7, SLC25A33, MMS22L, GRAMD4, MTDH, MTAP, BCAP29, TNFRSF13B, G3BP1, NPAS2

Decreased expression (300):
APOBR, SDF2L1, CTSH, PPIB, GALNT2, ECM1, CLCN3, BAG1, PTPRJ, DSTN, SELP, PLAAT3, PDCL3, DNAJB2, NDRG1, LGALS1, FLNA, NIPAL3, MAN1A1, CTSS, MAX, WDR1, ACADM, RAB22A, C1orf210,
FAM78A, MRTFA, SCAMP5, COTL1, ISG20, RFK, CST3, SURF4, DUSP1, SYVN1, AMD1, NCOA4, TIMP3, SRP19, RHOB, ZSWIM6, C3AR1, PPP1R15A, CNN2, CDC42EP3, STON2, RASA3, CDS2, IL6ST, PROS1,
SAMD9L, NQO2, CDKN2D, CHST12, NHERF1, IGF1, TNFSF14, SQLE, LPL, PYGL, CMA1, SERTAD2, COL18A1, GYPC, CREG1, JUNB, NAGA, LCP2, ACOT7, PTP4A2, SMG5, NDRG4, GADD45G, TALDO1, UBE2F,
GNAZ, TSPO, CKB, ACTN4, TOR1AIP1, SLAMF1, NPC1, GLTP, PSME2, CSK, LGALS3BP, FCGR1A, HPF1, UBASH3B, PARVB, NPY, NDUFA6, ILK, IL1B, CD48, TGFB1I1, SLC6A4, EHD1, TMED10, HYCC1,
CNST, ADCY9, HACD1, ADD1, TAOK3, SGPL1, SRXN1, USO1, IRGM, EDEM1, PTGS1, TENT5C, SMARCC2, ADCY6, EPOR, BLVRB, PTGIR, GBP7, SCAMP2, MAP2K3, TUBB1, VAT1, SMPD1, BCL2L11, YIF1B,
CLIC4, GATAD1, ARPC4, HSPA5, RNF19B, SELENOP, HHEX, PTPN1, HDAC5, ARMCX1, CD28, DRAXIN, PDLIM7, ITGAL, NFKBIA, PPP6C, F5, MCM3AP, UBA7, RASGRP2, RPIA, HCFC1R1, STX11, GP1BA, CTDSPL,
ISCA1, TMEM41B, CAMKK1, RSAD2, HPS4, MOB1B, SLC37A2, IDH1, NGDN, TMEM106A, NUCB1, PARP9, YWHAZ, JAK2, GBX2, ARHGAP18, GPR137, ASB1, TRIOBP, B3GNT2, SIRPA, EMILIN1, RANBP10, SELENOW, CST7,
ABHD12, ZZEF1, CAPN2, ATP6V1A, CSTF2T, HSPH1, MANF, PDGFB, SLC9A1, PHETA2, CSTB, INTS12, PSMD12, TSPAN9, MPEG1, VPS52, NDUFC1, DAP, SLC9A6, PLTP, PIK3R3, RAB21, PLA2G7, OTUD7B, XPNPEP1,
RGS10, SRC, PAFAH2, F2RL3, EMB, UBE2J1, MXD1, GSTA5, STK38L, ZFP36, AACS, PECAM1, GLMP, SCARB1, FERMT3, EVI2B, GRB10, CSF2RB, GRN, RAP2C, VWF, RIN3, TAPBP, CAPN3, ACOT9,
SRI, NCOA3, RALGPS2, PIAS3, DDT, SGTA, SLC1A4, USP18, CLU, CORO1A, THBS1, COX6B2, VPS37C, FER, PRKAB1, PDE6D, CGRRF1, DGKA, GNAI2, TEC, MFGE8, STX7, KGD4, IL2RG, MOB3A,
AKT3, PLD3, NCF2, SPCS2, SNX16, PNP, THEMIS2, MYH9, GATA1, SLC2A1, DPCD, DOCK5, S100A4, LPCAT3, FRMD4B, OPTN, CPA3, HCLS1, CYBB, TAF13, OCIAD2, TBXAS1, G6PD, EDF1, LCP1,
TRIR, RRAGA, MAGT1, TMUB2, GMFG, ST3GAL2, NAGLU, ME1, TWF1, LPXN, TRAPPC2, DUSP23, GDE1, PIP5K1A, FBXO2, IFIT1B, GNPDA1, CNPPD1, AP2M1, OMA1, FLOT1, TESC, PTGER2, GLRX, LYN

Gene list: Thrombocytopenia_Megakaryocyte_GSE2527
Study: GSE2527
Link: http://www.ncbi.nlm.nih.gov/geo/query/acc.cgi?acc=GSE2527
